Organism: Bos taurus
Source: Gene Ontology annotations
Aspect: biological process
Evidence codes: IEA electronic annotation

Genes annotated directly (1):
- C5 (complement C5): involved in, IEA

GO term: negative regulation of macrophage chemotaxis
Any process that decreases the rate, frequency or extent of macrophage chemotaxis. Macrophage chemotaxis is the movement of a macrophage in response to an external stimulus.
Identifier: GO:0010760
Parent terms: is a negative regulation of leukocyte chemotaxis; is a regulation of macrophage chemotaxis; is a negative regulation of macrophage migration
Regulates: negatively regulates macrophage chemotaxis
